Pseudo-TORCH Syndrome 2
Rattus norvegicus, Rat Genome Database disease ontology annotations

An autosomal recessive multisystem disorder characterized by antenatal onset of intracranial hemorrhage, calcification, brain malformations, liver dysfunction, and often thrombocytopenia. The disorder results from inappropriate activation of the interferon (IFN) immunologic pathway.

Identifier: DOID:9001536
Synonyms: PTORCH2; USP18-RELATED CONDITION
Parent terms: is a immune system disease; is a liver disease; is a Pseudo-TORCH Syndrome
Evidence codes: ISO sequence orthology

Genes annotated directly (1):
- Usp18 (ubiquitin specific peptidase 18): ISO from OMIM; ISO from ClinVar PMID:25741868
